Organism: Homo sapiens
Source: Harmonizome dataset COSMIC Cell Line Gene CNV Profiles
Set type: cell line
Association: gene-cell line associations by copy number variation of gene across cell lines
Measurement: copy number variation by microarray

Low copy number (4):
- CAPNS1 (calpain small subunit 1)
- COX7A1 (cytochrome c oxidase subunit 7A1)
- CFHR3 (complement factor H related 3)
- CFHR1 (complement factor H related 1)

Set: RCC-MF
cell line derived from kidney (Catalogue of Somatic Mutations In Cancer)
